Structure: fin
Organism: Danio rerio
Source: Alliance of Genome Resources curated wild-type expression
Aspect: zebrafish anatomy
Further genes annotated only to more specific terms: 1622
Surface structure involved in locomotion.
Identifier: ZFA:0000108
Synonyms: fins
Parent terms: is a surface structure
Child terms with annotated genes: regenerating fin (31); fin vasculature (7); paired fin (1510); median fin (332)

Genes expressed here (328):
- inhbaa: (Adult, RT-PCR) PMID:17683938
- nup133: (Adult, RT-PCR) PMID:30427554
- pinx1: (Adult, northern) PMID:18583067; (Adult, RT-PCR) PMID:18583067
- npr1b: (Adult, RT-PCR) PMID:30018004
- lamb1b (laminin subunit beta 1b): (Juvenile:Days 45-89, RT-PCR) PMID:26305099
- fah (fumarylacetoacetate hydrolase (fumarylacetoacetase)): (Pharyngula:High-pec, RNA in situ); (Larval:Day 5, RNA in situ); 1 more
- tut7: (Adult, RT-PCR) PMID:20859253
- opn1lw1: (Adult, expression assay) PMID:26450929
- brinp3a.2: (Larval:Protruding-mouth, RNA in situ) PMID:25981450
- lmo4la: (Pharyngula:Prim-25, RNA in situ) PMID:14516683
- sec31a: (Pharyngula:Prim-15, RNA in situ); (Pharyngula:Prim-25, RNA in situ)
- opn1mw1: (Adult, expression assay) PMID:26450929
- ptp4a3a: (Larval:Protruding-mouth, RNA in situ) PMID:23641863
- sat1a.2: (Adult, RT-PCR) PMID:23326562
- fn1b: (Adult, RT-PCR) PMID:15749003
- oxtra: (Adult, RT-PCR) PMID:21104292
- rca2.2: (Adult, RT-PCR) PMID:22252228
- itgb1b: (Adult, RT-PCR) PMID:16787535
- jam3b: (Adult, RT-PCR) PMID:33933422
- kiss1rb: (Adult, RT-PCR) PMID:22499582
- hgd: (Larval:Day 5, RNA in situ)
- satb2: (Hatching:Long-pec, RNA in situ) PMID:20814748
- ext1c: (Hatching:Long-pec, RNA in situ) PMID:15614771
- kdelr2a: (Hatching:Long-pec, RNA in situ); (Pharyngula:Prim-25, RNA in situ); 2 more
- tut4 (terminal uridylyl transferase 4): (Adult, RT-PCR) PMID:20859253
- dlc: (Juvenile:Days 30-44, RT-PCR) PMID:24306107; (Juvenile:Days 45-89, RT-PCR) PMID:24306107; 2 more
- ptx3a: (Larval:Day 5, RNA in situ)
- men1: (Pharyngula:Prim-5, RNA in situ) PMID:10818209; (Hatching:Long-pec, RNA in situ) PMID:10818209
- crp2: (Adult, RT-PCR) PMID:28915434
- tspan3a: (Adult, RT-PCR) PMID:24734316
- rest (RE1-silencing transcription factor): (Pharyngula:High-pec, RNA in situ) PMID:20122919
- aldoab: (Larval:Protruding-mouth, RNA in situ)
- ago3b: (Adult, RT-PCR) PMID:21556854
- kcnk5a: (Adult, RT-PCR) PMID:24453984
- st8sia3 (ST8 alpha-N-acetyl-neuraminide alpha-2,8-sialyltransferase 3): (Larval:Protruding-mouth, RNA in situ) PMID:18265011
- ntd5: (Larval:Day 5, RNA in situ)
- pafah1b1a: (Adult, RT-PCR) PMID:19657569
- ago2: (Adult, RT-PCR) PMID:21556854
- ran: (Hatching:Long-pec, RNA in situ) PMID:26864484
- rdh8b: (Adult, RT-PCR) PMID:16938888
- chs4: (Adult, RT-PCR) PMID:25772447
- rrbp1a: (Pharyngula:High-pec, RNA in situ); (Segmentation:20-25 somites, RNA in situ); 5 more
- aox5: (Juvenile:Days 45-89, RT-PCR) PMID:24306107; (Adult, RT-PCR) PMID:24306107; 2 more
- kif5ba: (Adult, RT-PCR) PMID:23684767
- glud1b: (Larval:Protruding-mouth, RNA in situ); (Hatching:Long-pec, RNA in situ); 1 more
- opn9: (Adult, expression assay) PMID:26450929
- tmtops2a: (Adult, expression assay) PMID:26450929
- st3gal2: (Adult, RT-PCR) PMID:25534026
- fgf8a: (Pharyngula:High-pec, RNA in situ); (Hatching:Long-pec, RNA in situ)
- dusp6: (Adult, RT-PCR) PMID:29648648
- ext1b (exostosin glycosyltransferase 1b): (Hatching:Long-pec, RNA in situ) PMID:15614771
- camk1db: (Adult, RT-PCR) PMID:24099663
- kcnh2a: (Adult, RT-PCR) PMID:34534441
- vgll2b: (Larval:Protruding-mouth, RNA in situ) PMID:21741961
- mir140: (Larval:Protruding-mouth, RNA in situ) PMID:15919954
- furinb (furin, paired basic amino acid cleaving enzyme b): (Adult, RT-PCR) PMID:20625388
- erbb3b (erb-b2 receptor tyrosine kinase 3b): (Larval:Days 14-20, RT-PCR) PMID:18508863
- wu:fc57f07: (Hatching:Long-pec, RNA in situ); (Larval:Protruding-mouth, RNA in situ)
- foxe1: (Larval:Day 4, immunohistochemistry) PMID:36994096
- tspan36: (Adult, RT-PCR) PMID:24734316
- erg: (Pharyngula:High-pec, RNA in situ) PMID:19027849
- sp7: (Adult, RT-PCR) PMID:29648648; (Larval:Days 21-29, RT-PCR) PMID:19632218
- tcf7l2: (Adult, western) PMID:17823612
- cfhl2: (Adult, RT-PCR) PMID:20668901
- opn8a: (Adult, expression assay) PMID:26450929
- nqo1: (Adult, RT-PCR) PMID:32889095
- inhbb: (Adult, RT-PCR) PMID:17683938
- rca2.1: (Adult, RT-PCR) PMID:22252228
- ywhabb: (Hatching:Long-pec, RNA in situ) PMID:17127101
- cfhl4: (Adult, RT-PCR) PMID:20668901
- opn1mw2: (Adult, expression assay) PMID:26450929
- itgb1a: (Adult, RT-PCR) PMID:16787535
- ppm1f: (Adult, western) PMID:19527677
- rdh10b (retinol dehydrogenase 10b): (Adult, RT-PCR) PMID:22096078
- il17rd: (Hatching:Long-pec, RNA in situ); (Pharyngula:Prim-15, RNA in situ); 2 more
- sb:cb653: (Segmentation:26+ somites, RNA in situ); (Pharyngula:Prim-5, RNA in situ); 1 more
- tent2: (Adult, RT-PCR) PMID:20859253
- pnp4a: (Adult, RT-PCR) PMID:33933422
- tp53: (Adult, RT-PCR) PMID:12859970
- opn7d: (Adult, expression assay) PMID:26450929
- ago1 (argonaute RISC component 1): (Adult, RT-PCR) PMID:21556854
- wnt11: (Larval:Day 5, RNA in situ)
- b3glctb (beta 3-glucosyltransferase b): (Hatching:Long-pec, RNA in situ) PMID:28926587
- ca10a: (Adult, RT-PCR) PMID:26218428
- opn1sw2: (Adult, expression assay) PMID:26450929
- erbb3a: (Larval:Days 14-20, RT-PCR) PMID:18508863
- gja5b: (Adult, RT-PCR) PMID:16845369
- tgfb1a: (Adult, RT-PCR) PMID:17683938
- kctd10: (Adult, RT-PCR) PMID:24705121
- atp1b2b: (Segmentation:20-25 somites, RNA in situ); (Pharyngula:Prim-5, RNA in situ); 1 more
- tbx2b: (Hatching:Long-pec, RNA in situ) PMID:18347092
- acvr1ba: (Adult, RT-PCR) PMID:17683938
- rgra: (Adult, expression assay) PMID:26450929
- gja1b (gap junction protein alpha 1b): (Adult, RNA in situ) PMID:19150347
- cdk7: (Adult, RT-PCR) PMID:17287831
- wu:fb63c04: (Hatching:Long-pec, RNA in situ)
- panx3: (Adult, RT-PCR) PMID:22922822
- pde9aa: (Adult, RT-PCR) PMID:32826058
- dlst: (Larval:Protruding-mouth, RNA in situ) PMID:25697682
- msgn1: (Pharyngula:Prim-15, RNA in situ) PMID:25119043; (Hatching:Long-pec, RNA in situ) PMID:25119043
- selenom: (Segmentation:20-25 somites, RNA in situ); (Pharyngula:Prim-5, RNA in situ); 3 more
- ppl (periplakin): (Pharyngula:High-pec, RNA in situ); (Hatching:Long-pec, RNA in situ)
- brinp3b: (Larval:Protruding-mouth, RNA in situ) PMID:25981450
- dlb: (Juvenile:Days 45-89, RT-PCR) PMID:24306107; (Larval:Days 21-29, RT-PCR) PMID:24306107; 2 more
- dld: (Juvenile:Days 30-44, RT-PCR) PMID:24306107; (Larval:Days 21-29, RT-PCR) PMID:24306107; 2 more
- kif15 (kinesin family member 15): (Hatching:Pec-fin, RNA in situ) PMID:25250533
- adka: (Larval:Protruding-mouth, RNA in situ); (Hatching:Long-pec, RNA in situ)
- gfer: (Adult, RT-PCR) PMID:22292055
- slc8a4a (solute carrier family 8 member 4a): (Adult, RT-PCR) PMID:17915033
- parapinopsinb: (Adult, expression assay) PMID:26450929
- ca6: (Adult, RT-PCR) PMID:29230365
- hpdb: (Hatching:Long-pec, RNA in situ); (Larval:Day 5, RNA in situ); 1 more
- sdc2: (Pharyngula:Prim-5, RNA in situ); (Segmentation:20-25 somites, RNA in situ); 1 more
- ca10b: (Adult, RT-PCR) PMID:26218428
- slc13a3: (Pharyngula:Prim-5, RNA in situ) PMID:21873665
- ccnh (cyclin H): (Adult, RT-PCR) PMID:17287831
- krt97: (Segmentation:20-25 somites, RNA in situ); (Pharyngula:Prim-15, RNA in situ); 3 more
- lpar1: (Adult, RT-PCR) PMID:18606866
- col10a1a: (Larval:Days 21-29, RT-PCR) PMID:19632218; (Adult, RT-PCR) PMID:29648648
- tmtopsa: (Adult, expression assay) PMID:26450929
- kif11 (kinesin family member 11): (Adult, RT-PCR) PMID:36513626
- ikzf5: (Hatching:Long-pec, RNA in situ) PMID:23499657
- oxt: (Adult, RT-PCR) PMID:21104292
- cfp: (Adult, RT-PCR) PMID:23416932
- st3gal1l2: (Adult, RT-PCR) PMID:25534026
- trpa1b: (Adult, RT-PCR) PMID:39587668
- ssr1: (Pharyngula:Prim-25, RNA in situ); (Pharyngula:Prim-15, RNA in situ)
- pdia5: (Pharyngula:Prim-25, RNA in situ); (Pharyngula:Prim-15, RNA in situ)
- plxna1b (plexin A1b): (Hatching:Long-pec, RT-PCR) PMID:27452696
- hoxc8a: (Pharyngula:Prim-15, RNA in situ); (Pharyngula:Prim-25, RNA in situ)
- mical2b (microtubule associated monooxygenase, calponin and LIM domain containing 2b): (Pharyngula:Prim-5, RNA in situ) PMID:21035094
- mapk3: (Adult, RT-PCR) PMID:17999625; (Adult, RT-PCR) PMID:29648648
- lum: (Adult, RT-PCR) PMID:20551313
- etv4: (Adult, RT-PCR) PMID:29648648
- opn4xa: (Adult, expression assay) PMID:26450929
- smyd1a: (Larval:Protruding-mouth, RNA in situ)
- dpt: (Adult, RNA in situ) PMID:23266816; (Adult, RT-PCR) PMID:23266816
- pmela: (Adult, RT-PCR) PMID:33933422
- prkg1b: (Adult, RT-PCR) PMID:30269816
- crp7: (Adult, RT-PCR) PMID:28915434
- crp5: (Adult, RT-PCR) PMID:28915434
- slc39a1: (Adult, RT-PCR) PMID:15683366
- lmna: (Adult, RT-PCR) PMID:21479207
- panx1a: (Adult, RT-PCR) PMID:22922822
- slc4a3: (Larval:Protruding-mouth, RNA in situ) PMID:24668450
- hoxd4a: (Pharyngula:Prim-5, RNA in situ) PMID:18627100
- canx: (Adult, RT-PCR) PMID:23873374
- opn7a: (Adult, expression assay) PMID:26450929
- cxcl11.3: (Adult, RT-PCR) PMID:18778789
- id1: (Larval:Protruding-mouth, RNA in situ)
- aldh18a1: (Pharyngula:Prim-15, RNA in situ); (Pharyngula:Prim-25, RNA in situ)
- lamb1a: (Juvenile:Days 45-89, RT-PCR) PMID:26305099
- elovl1b: (Segmentation:26+ somites, RNA in situ); (Segmentation:20-25 somites, RNA in situ); 3 more
- sid4: (Pharyngula:Prim-25, RT-PCR) PMID:15936329
- bglap (bone gamma-carboxyglutamate protein): (Adult, RT-PCR) PMID:29648648
- klhl40b: (Adult, RT-PCR) PMID:23746549
- amph: (Adult, RT-PCR) PMID:26927518
- plxna3: (Hatching:Long-pec, RT-PCR) PMID:27452696
- ucp2: (Adult, RT-PCR) PMID:21464954
- cdkl5: (Adult, RT-PCR) PMID:26927518
- egfl6: (Pharyngula:Prim-15, RNA in situ); (Pharyngula:Prim-25, RNA in situ)
- myod1: (Hatching:Long-pec, RNA in situ) PMID:25119043
- sptan1 (spectrin alpha, non-erythrocytic 1): (Pharyngula:Prim-25, RNA in situ) PMID:17331725
- adgrg6: (Hatching:Long-pec, RNA in situ) PMID:19745155
- kcnk5b: (Adult, RT-PCR) PMID:24453984
- acta1a: (Larval:Protruding-mouth, RNA in situ); (Hatching:Long-pec, RNA in situ)
- tyrp1b (tyrosinase-related protein 1b): (Adult, RT-PCR) PMID:19659755
- cxcl18a.1: (Adult, RT-PCR) PMID:18778789
- wu:fc18c07: (Larval:Protruding-mouth, RNA in situ)
- csf1ra: (Adult, RT-PCR) PMID:33933422
- smyd5: (Adult, RT-PCR) PMID:27377701
- limk1a: (Hatching:Long-pec, RNA in situ) PMID:17300993
- prkg1a: (Adult, RT-PCR) PMID:30269816
- spry4: (Segmentation:20-25 somites, RNA in situ); (Segmentation:26+ somites, RNA in situ); 5 more
- ptp4a2b: (Larval:Protruding-mouth, RNA in situ) PMID:23641863; (Pharyngula:Prim-25, RNA in situ) PMID:23641863; 1 more
- igsf11: (Adult, RT-PCR) PMID:33933422; (Adult, RT-PCR) PMID:22916035
- col14a1a: (Segmentation:20-25 somites, RNA in situ); (Segmentation:26+ somites, RNA in situ); 1 more
- dct: (Larval:Days 21-29, RT-PCR) PMID:24306107; (Adult, RT-PCR) PMID:24306107; 3 more
- ggcx: (Pharyngula:Prim-15, RNA in situ); (Pharyngula:Prim-25, RNA in situ)
- npr1a: (Adult, RT-PCR) PMID:30018004
- tgfb3 (transforming growth factor, beta 3): (Larval:Protruding-mouth, RNA in situ); (Adult, RT-PCR) PMID:17683938
- slc25a14: (Adult, RT-PCR) PMID:21464954
- rangrf: (Hatching:Long-pec, RNA in situ) PMID:26903377
- large2: (Pharyngula:Prim-15, RNA in situ) PMID:18632251
- foxd7: (Larval:Protruding-mouth, RNA in situ) PMID:31917260; (Hatching:Long-pec, RNA in situ) PMID:31917260; 1 more
- kif5bb: (Adult, RT-PCR) PMID:23684767
- valopa: (Adult, expression assay) PMID:26450929
- bnc2: (Larval:Days 21-29, RNA in situ) PMID:19956727
- cdipt: (Adult, RT-PCR) PMID:21722635
- meox2b (mesenchyme homeobox 2b): (Hatching:Long-pec, RNA in situ) PMID:25119043
- ywhaqb: (Hatching:Long-pec, RNA in situ) PMID:17127101
- aif1l: (Pharyngula:High-pec, RNA in situ); (Hatching:Long-pec, RNA in situ)
- dag1: (Pharyngula:Prim-15, RNA in situ) PMID:18632251
- rgrb: (Adult, expression assay) PMID:26450929
- acta2: (Larval:Protruding-mouth, RNA in situ) PMID:19539756
- crp3: (Adult, RT-PCR) PMID:28915434
- rdh8a: (Adult, RT-PCR) PMID:16938888
- robo3: (Pharyngula:Prim-15, RNA in situ); (Pharyngula:Prim-25, RNA in situ)
- notch1b: (Juvenile:Days 30-44, RT-PCR) PMID:24306107; (Juvenile:Days 45-89, RT-PCR) PMID:24306107; 2 more
- opn7c: (Adult, expression assay) PMID:26450929
- mxra8a: (Pharyngula:Prim-5, RNA in situ); (Segmentation:26+ somites, RNA in situ); 1 more
- ucp3: (Adult, RT-PCR) PMID:21464954
- notch3: (Juvenile:Days 45-89, RT-PCR) PMID:24306107; (Adult, RT-PCR) PMID:24306107; 2 more
- crp4: (Adult, RT-PCR) PMID:28915434
- fzd2: (Pharyngula:Prim-5, RNA in situ) PMID:23349976
- hnrnpaba (heterogeneous nuclear ribonucleoprotein A/Ba): (Hatching:Long-pec, RNA in situ); (Larval:Protruding-mouth, RNA in situ)
- tardbpa: (Hatching:Long-pec, RNA in situ) PMID:17984093; (Larval:Protruding-mouth, RNA in situ) PMID:17984093; 1 more
- mical2a: (Larval:Protruding-mouth, RNA in situ) PMID:21035094; (Pharyngula:Prim-5, RNA in situ) PMID:21035094
- vegfc: (Adult, RT-PCR) PMID:20625388
- b3glcta: (Hatching:Long-pec, RNA in situ) PMID:28926587
- notch2: (Adult, RT-PCR) PMID:24306107; (Juvenile:Days 45-89, RT-PCR) PMID:24306107; 2 more
- exorh: (Adult, expression assay) PMID:26450929
- opn4.1: (Adult, expression assay) PMID:26450929
- lbx2: (Pharyngula:Prim-15, RNA in situ) PMID:25119043
- st3gal3b (ST3 beta-galactoside alpha-2,3-sialyltransferase 3b): (Adult, RT-PCR) PMID:25534026
- serpinh1b: (Hatching:Long-pec, RNA in situ); (Pharyngula:High-pec, RNA in situ)
- pcsk5b: (Adult, RT-PCR) PMID:20625388; (Larval:Protruding-mouth, RNA in situ) PMID:20882679
- opn8b (opsin 8, group member b): (Adult, expression assay) PMID:26450929
- rhol: (Adult, expression assay) PMID:26450929
- copb2: (Pharyngula:Prim-5, RNA in situ); (Segmentation:20-25 somites, RNA in situ); 1 more
- igf3: (Adult, RT-PCR) PMID:25798815
- im:7151033: (Hatching:Long-pec, RNA in situ); (Pharyngula:High-pec, RNA in situ)
- actb2: (Adult, RT-PCR) PMID:33933422
- uba5: (Pharyngula:Prim-25, RNA in situ); (Pharyngula:Prim-15, RNA in situ)
- ywhaba: (Hatching:Long-pec, RNA in situ) PMID:17127101
- xirp2a: (Hatching:Long-pec, RNA in situ) PMID:22355335
- ctdsp2: (Adult, RT-PCR) PMID:22215807
- si:ch211-222l21.1: (Hatching:Long-pec, RNA in situ); (Pharyngula:Prim-25, RNA in situ)
- nsd2: (Adult, RT-PCR) PMID:20946879
- sp8a: (Pharyngula:Prim-15, RNA in situ); (Pharyngula:Prim-5, RNA in situ); 3 more
- dnase1l4.1: (Pharyngula:High-pec, RNA in situ); (Hatching:Long-pec, RNA in situ)
- gdf6a: (Pharyngula:High-pec, RNA in situ); (Segmentation:20-25 somites, RNA in situ); 5 more
- tmtops2b: (Adult, expression assay) PMID:26450929
- ywhae1: (Hatching:Long-pec, RNA in situ) PMID:17127101
- alk: (Adult, RT-PCR) PMID:23667670
- xirp1: (Hatching:Long-pec, RNA in situ) PMID:22355335
- m17: (Adult, RT-PCR) PMID:17307004
- rho: (Adult, expression assay) PMID:26450929
- erbb2: (Larval:Days 14-20, RT-PCR) PMID:18508863
- cfhl3: (Adult, RT-PCR) PMID:20668901
- dll4: (Juvenile:Days 30-44, RT-PCR) PMID:24306107; (Adult, RT-PCR) PMID:24306107; 2 more
- rrh: (Adult, expression assay) PMID:26450929
- egfra: (Larval:Days 14-20, RT-PCR) PMID:18508863
- ywhaqa (tyrosine 3-monooxygenase/tryptophan 5-monooxygenase activation protein, theta polypeptide a): (Hatching:Long-pec, RNA in situ) PMID:17127101
- kdm7aa: (Hatching:Long-pec, RNA in situ) PMID:20194436
- itgb1b.1: (Adult, RT-PCR) PMID:16787535
- kdm7ab (lysine demethylase 7A b): (Hatching:Long-pec, RNA in situ) PMID:20194436
- tmtops3b: (Adult, expression assay) PMID:26450929
- asip1: (Juvenile:Days 45-89, RNA in situ) PMID:40305763; (Juvenile:Days 30-44, RNA in situ) PMID:40305763; 1 more
- hspg2: (Larval:Day 5, RNA in situ) PMID:18426981
- lrrc17: (Hatching:Long-pec, RNA in situ); (Pharyngula:Prim-15, RNA in situ); 2 more
- rdh5: (Adult, RT-PCR) PMID:16938888
- cxcl11.4: (Adult, RT-PCR) PMID:18778789
- rdh12: (Adult, RT-PCR) PMID:16938888
- eif3ha: (Larval:Protruding-mouth, RNA in situ) PMID:20503360; (Hatching:Long-pec, RNA in situ) PMID:20503360
- npr2 (natriuretic peptide receptor 2): (Adult, RT-PCR) PMID:30018004
- cfhl1: (Adult, RT-PCR) PMID:20668901
- cxcl11.8: (Adult, RT-PCR) PMID:18778789
- oxtrb: (Adult, RT-PCR) PMID:21104292
- gjb8: (Adult, RT-PCR) PMID:20737512
- opn1sw1: (Adult, expression assay) PMID:26450929
- npr3: (Adult, RT-PCR) PMID:30018004
- ago4: (Adult, RT-PCR) PMID:21556854
- tp63: (Adult, RT-PCR) PMID:12859970
- tp73: (Adult, RT-PCR) PMID:12859970
- gba1: (Adult, RT-PCR) PMID:26376862
- crp6: (Adult, RT-PCR) PMID:28915434
- col2a1a: (Adult, RT-PCR) PMID:29648648; (Larval:Days 21-29, RT-PCR) PMID:19632218
- wsb1: (Adult, RT-PCR) PMID:18535746
- tagln (transgelin): (Larval:Protruding-mouth, RNA in situ) PMID:19539756
- zgc:66479: (Pharyngula:High-pec, RNA in situ); (Segmentation:20-25 somites, RNA in situ); 3 more
- meox2a: (Hatching:Long-pec, RNA in situ) PMID:25119043
- notch1a: (Larval:Days 21-29, RT-PCR) PMID:24306107; (Juvenile:Days 45-89, RT-PCR) PMID:24306107; 2 more
- myl1: (Larval:Day 5, RNA in situ); (Larval:Protruding-mouth, RNA in situ)
- tent5ba: (Pharyngula:Prim-25, RNA in situ); (Pharyngula:Prim-15, RNA in situ)
- valopb (vertebrate ancient long opsin b): (Adult, expression assay) PMID:26450929
- aldh1a2 (aldehyde dehydrogenase 1 family, member A2): (Adult, RT-PCR) PMID:22096078
- tardbpb: (Hatching:Long-pec, RNA in situ) PMID:17984093; (Larval:Protruding-mouth, RNA in situ) PMID:17984093
- parapinopsina (parapinopsin a): (Adult, expression assay) PMID:26450929
- slc12a7b: (Segmentation:26+ somites, RNA in situ); (Segmentation:20-25 somites, RNA in situ); 1 more
- zfpl1: (Adult, RT-PCR) PMID:22210625
- dre-mir-26b: (Adult, RT-PCR) PMID:22215807
- polg: (Adult, RT-PCR) PMID:33469036
- slit3: (Larval:Day 4, RNA in situ) PMID:25864959
- angptl7 (angiopoietin like 7): (Pharyngula:High-pec, RNA in situ); (Hatching:Long-pec, RNA in situ)
- smad4a: (Adult, RT-PCR) PMID:27477184
- pde9ac: (Adult, RT-PCR) PMID:32826058
- stil: (Adult, RT-PCR) PMID:23166330
- pafah1b1b: (Adult, RT-PCR) PMID:19657569
- gdf11: (Larval:Protruding-mouth, RNA in situ) PMID:18367159; (Hatching:Long-pec, RNA in situ) PMID:18367159
- opn5: (Adult, expression assay) PMID:26450929
- gnb1a: (Pharyngula:Prim-25, RNA in situ)
- ptch2: (Pharyngula:Prim-25, RNA in situ) PMID:16033800
- opn3: (Adult, expression assay) PMID:26450929
- tgfb2: (Pharyngula:Prim-5, RNA in situ) PMID:25603803; (Pharyngula:Prim-5, RNA in situ)
- ago3a: (Adult, RT-PCR) PMID:21556854
- panx1b: (Adult, RT-PCR) PMID:22922822
- sat1a.1: (Adult, RT-PCR) PMID:23326562
- crabp2a: (Pharyngula:Prim-15, RNA in situ); (Hatching:Long-pec, RNA in situ); 2 more
- cxcl14: (Adult, RT-PCR) PMID:18778789
- opn6a: (Adult, expression assay) PMID:26450929
- stc2a: (Adult, RT-PCR) PMID:41573204
- rarga (retinoic acid receptor gamma a): (Adult, RT-PCR) PMID:22096078
- itgb1b.2 (integrin, beta 1b.2): (Adult, RT-PCR) PMID:16787535
- atp2b2: (Adult, RT-PCR) PMID:17915033
- suv39h1a: (Adult, RT-PCR) PMID:16980612
- st3gal5: (Adult, RT-PCR) PMID:25534026
- opn1mw3: (Adult, expression assay) PMID:26450929
- crp1: (Adult, RT-PCR) PMID:28915434
- col9a1b: (Pharyngula:High-pec, RNA in situ); (Pharyngula:Prim-25, RNA in situ); 2 more
- tmtops3a (teleost multiple tissue opsin 3a): (Adult, expression assay) PMID:26450929
- pparg: (Adult, expression assay) PMID:27548568
- ocrl: (Adult, RT-PCR) PMID:22210625
- opn1mw4: (Adult, expression assay) PMID:26450929
- ahr2: (Adult, RT-PCR) PMID:12130674
- shha: (Pharyngula:Prim-25, RNA in situ) PMID:10817762
- opn4xb: (Adult, expression assay) PMID:26450929
- parietopsin: (Adult, expression assay) PMID:26450929
- camk1da: (Adult, RT-PCR) PMID:24099663
- sat1b: (Adult, RT-PCR) PMID:23326562
- tmtopsb: (Adult, expression assay) PMID:26450929
- cfh: (Adult, RT-PCR) PMID:20668901
- slc3a2b: (Pharyngula:Prim-5, RNA in situ); (Segmentation:26+ somites, RNA in situ); 1 more
- tmed9: (Pharyngula:Prim-15, RNA in situ); (Pharyngula:Prim-25, RNA in situ)
- bbs7: (Hatching:Long-pec, RNA in situ) PMID:16399798
- nr5a5: (Adult, RT-PCR) PMID:15725073
- opn1lw2: (Adult, expression assay) PMID:26450929
- prrx1a: (Pharyngula:Prim-15, RNA in situ); (Pharyngula:Prim-25, RNA in situ)
